Organism: Homo sapiens
Source: Harmonizome dataset PFOCR Pathway Figure Associations 2023
Set type: pathway

Genes (8):
ADAMTS18 CDC42 DUSP2 HBP1 IFI30 MYCN NARF PPM1D

Gene set: PMC3117645__F9
The miR-29 regulatory network in Zmpste24-/- progeroid mice (Pathway Figure Optical Character Recognition, )
Study: PMC3117645
Link: https://pfocr.wikipathways.org/figures/PMC3117645__F9.html
